# AKAP8L (A-kinase anchoring protein 8 like)

Organism: Homo sapiens
Source: ChEA3 tissue library, all tissues
Content: genes co-expressed with the factor in samples of this tissue

Co-expressed genes (300):
TMEM259, SNRNP70, CLASRP, ATXN2L, ANAPC2, SBF1, PRRC2A, LENG8, DCAF15, KDM5C, SRRM2, MAPK8IP3, ARFGAP1, REXO1, TAOK2, ACIN1, XAB2, DNM2, CIC, UPF1, SYMPK, TAF1C, BAG6, CNOT3, PBX2,
SMG5, MAN2C1, CPSF1, ACAP3, SF3A2, GAK, MINK1, CCAR2, SART1, ATXN7L3, INPPL1, PHRF1, OGFR, NEURL4, SCAF1, PRR12, PPP1R12C, U2AF2, CLCN7, STRN4, HDAC10, RHOT2, FBXL19, SIN3B, CSNK1G2,
INTS1, LDB1, PPP6R1, ATN1, KMT2B, SREBF2, ZNF316, SF1, ZNF865, EEF2, SUPT5H, PFKL, USP19, RALGDS, MIB2, SUPT6H, ZSWIM8, MOGS, AP3D1, FBRS, HNRNPL, PRRC2B, SGSM2, RUSF1, EML3,
CABIN1, USF2, DPP7, HNRNPUL1, SYNGAP1, MTA1, NUMA1, SH3GLB2, NDOR1, PRKCSH, ILF3, TYK2, WASH2P, HIRA, GRK2, ATP13A1, BTBD2, KHSRP, PKN1, SEPTIN9, NOP53, CHERP, PKD1P1, CDC37, PLEKHM2,
SRRT, DOT1L, MGRN1, ENGASE, PLCG1, CLUH, SCRIB, ERF, DGCR2, ARHGEF2, CIZ1, LEMD2, CHD3, TAF15, MYO9B, WDR6, NCOR2, RNF40, ZMIZ2, UBR4, INO80E, PPP1R9B, FAM193B, ABHD17A, MAZ,
CMTR1, UBTF, PTPN23, WDR81, TNK2, ZC3H7B, ULK1, CARM1, KAT2A, STK11, TLE5, SH2B1, GDI1, TRABD, ARHGAP4, DENND4B, POLRMT, PPP6R2, PCNX3, TMEM63B, ABCA7, GNB2, SDF4, POLR2A, TRIM28,
UBA1, SKIC2, DGKZ, REPIN1, PILRB, PTBP1, SRCAP, POM121, ACADVL, GTF3C1, SETD1A, SUN2, RP11-958N24.1, AKT1, NISCH, WDTC1, ZNF768, NELFB, MED15, MAPKAPK2, TUBGCP6, AXIN1, SBNO2, RAB35, HGS,
MLLT1, MXD4, MED25, DHX38, NUCB1, AP5Z1, MLLT6, TELO2, LRCH4, SAFB, KLC2, LONP1, GANAB, KDM4B, ZNF777, AMDHD2, MAN1B1, GCN1, ANKRD52, TSC2, PTOV1, NUP210, BSG, CPSF7, MCM3AP,
PNPLA6, FBRSL1, CAPN15, CRTC2, FUS, CDK16, EHBP1L1, KLF16, RPL23AP42, RNF44, LMF2, NOP9, PSMD3, TBC1D9B, IRF2BP1, HDAC5, ARHGEF18, GRAMD1A, CLPTM1, GSK3A, SMARCD1, HDAC7, LRRC14, GRINA, DVL3,
ZC3H3, TNPO2, MARK2, DIDO1, EXOC7, PTPA, BRD2, PKD1, NACC1, KIFC2, HCFC1, MAP3K11, SH3BP5L, CHD4, MAFK, SMPD4, BAZ2A, HSF1, CUL9, TEPSIN, ARHGEF1, DAZAP1, CLSTN3, ZNF598, GATAD2A,
PRPF19, PIEZO1, SEC16A, HIP1R, MAF1, DNAJB2, RXRB, GAA, PLXNB2, NBEAL2, PRPF8, PITPNM1, MYO18A, VARS1, TNRC18, AKAP17A, MEN1, RFNG, CAMTA2, KHNYN, HK1, SKI, DDX17, IDUA, ARL8A,
RAI1, RAVER1, SLC25A29, DDX39B, PI4KA, MICALL2, SLC4A2, INF2, RP11-514P8.6, PIP5K1C, EIF3B, HNRNPUL2, ARHGEF11, GRK6, DGKQ, SNAPC4, RTEL1, GNL1, PES1, SLC38A10, WASH5P, MYBBP1A, PARP10, DCAF8, AP1B1
